Compound: PD229597
Species: Homo sapiens
Database: Probes & Drugs

Targets (5):
- HPGD (15-hydroxyprostaglandin dehydrogenase): biochemical pActivity 4.35
- IMPA1 (inositol monophosphatase 1): biochemical pActivity 5.05
- MAPT (microtubule associated protein tau): biochemical pActivity 5.35
- PKM (pyruvate kinase M1/2): biochemical pActivity 4.4
- RORC (RAR related orphan receptor C): biochemical pActivity 6.95
